Gene list: Hs 729
Species: Homo sapiens
Database: Enrichr library DepMap CRISPR GeneDependency CellLines 2023
Set type: genes whose CRISPR knockout reduces the fitness of a cancer cell line
Resource: https://depmap.org/

Genes (401):
ABHD17A, ACACA, ACSL3, ACTR5, AKR1B15, ALG12, ALG6, AMY2A, ANKRD11, ANP32E, ARHGAP11A, ARID1A, ARPC2, ATAD5, ATP13A1, ATP23, ATP5MC1, ATP5MG, BAP1, BARD1, BBLN, BIRC2, BIRC6, BRAT1, BRCA1,
BTAF1, C19orf25, C1orf122, C1orf52, C1QBP, C9orf78, CACNB3, CACYBP, CBLL1, CCDC22, CCDC51, CCDC9, CCDC93, CCNE1, CD2BP2, CDC42SE1, CDIN1, CDS2, CEBPD, CENPX, CERS2, CFDP1, CHCHD5, CHKA, CHTF18,
CHTF8, CIMAP3, CIRSR, CKS2, CLK2, CMIP, CNOT7, COA5, COG2, COG4, COG6, COG7, COMMD3, CPD, CSH2, CSK, CTAGE9, CTDNEP1, CUL2, CYP27B1, DDA1, DDX1, DDX19A, DERL2, DICER1,
DIDO1, DNAJA1, DNAJB12, DNAJC12, DNLZ, DPM1, DPM2, DPM3, DSCC1, DUSP1, DYNC1LI1, E2F3, EAF1, EDC4, EFNA3, EGLN1, EHMT2, ELAVL1, ELMO2, EMC1, EMC2, EMC4, ENO1, ENSA, EPOP,
ERCC6L, ETAA1, EXOC2, EXOC8, EXT1, FAAP100, FAAP20, FAAP24, FAF2, FAM50A, FANCC, FANCF, FANCI, FANCL, FANCM, FAR2, FBLIM1, FERMT2, FGFR1, FGFR1OP2, FOSL1, FZR1, GABARAP, GABPB2, GANAB,
GATAD2A, GET4, GGNBP2, GLRX3, GMNN, GPATCH1, GPI, GPX8, GSDMA, H1-2, H2BC18, H2BC26, H3C11, HAGH, HAP1, HAPLN2, HAPSTR1, HDAC7, HECTD1, HEXIM1, HIKESHI, HJV, HK2, HNRNPA1, HNRNPA2B1,
HSD17B12, HSD17B4, HSD3B1, HSP90AA1, HUS1, IGFBPL1, INHBE, INTS10, INTS15, IRS2, ITGAV, ITGB3, ITM2B, JTB, JUN, KAT2A, KATNB1, KCNJ9, KDM8, KDSR, KIF18B, KIF2C, KLF16, KNTC1, KPNA4,
KRAS, KRTAP17-1, KRTAP4-3, KRTAP4-9, KRTAP9-6, LARP1, LCE3A, LEMD2, LENG1, LENG8, LLPH, LMNA, LSM14A, LST1, LUC7L2, MAEA, MAP2K7, MARCHF5, MARCHF6, MARCHF9, MAST1, MATN1, MBTPS2, MCMBP, MDM2,
MED10, METTL1, MEX3B, MIX23, MMGT1, MRE11, MRPL23, MRPL28, MRPL44, MRPL9, MSL1, MT1G, MT2A, MZT2A, NAA30, NAA35, NASP, NCKAP1, NCOA4, NFRKB, NISCH, NME2, NSMCE2, NUP58, NUTM2A,
NXT1, OR1E2, OR4C46, OR7G2, OST4, PABIR1, PCYT2, PDCL3, PDS5A, PEX11B, PFDN4, PHF12, PIK3CA, PIK3R4, PITRM1, PKN2, PNISR, PNKP, POLE3, POLE4, POLR1G, PPIH, PPME1, PPP1R13L, PRDX2,
PRKAR1A, PRPF39, PRRC2A, PSMD10, PSMD9, PSTK, PTDSS1, PTK2, PTMS, PTTG1, PUM1, PYURF, QRICH1, RAB18, RAB3GAP1, RAB3GAP2, RAB6A, RAB7A, RANBP1, RANBP9, RARS2, RBM10, RBM12, RCOR1, RELA,
RHOC, RIF1, RMND5A, RNF168, RNF181, RNF25, RPRD2, RPUSD4, RRAGC, RSAD1, RSPH9, SCAF11, SCG5, SCNM1, SCYL1, SDHAF2, SEC62, SEL1L, SEPHS2, SEPSECS, SETD5, SFTA2, SGCE, SHLD1, SIVA1,
SLC10A7, SLC25A26, SLC25A28, SLC25A38, SLC38A2, SLMAP, SNAI2, SNAP29, SNRNP48, SNRPA, SPAG5, SPCS1, SPIC, SPTSSA, SREK1, SRRM2, SRSF4, STAC3, STIP1, STT3A, STUB1, SUCLA2, SURF4, SVBP, TACC3,
TADA2A, TAF1D, TAF3, TBL1XR1, TDG, TEAD3, TECR, TEFM, TEKT4, TERF2IP, THOC6, TIMM8A, TIPARP, TIPRL, TLN1, TMEM216, TMEM41B, TOMM70, TOR2A, TOX4, TPRKB, TRAF2, TRAPPC13, TRAPPC2L, TRIM46,
TRIM9, TRIO, TRMT6, TSEN34, TSFM, TTC5, TXNDC17, TXNRD1, UBA5, UBA6, UBE2G2, UBE2H, UBE2Q1, UBE2S, UBE2Z, UBE3D, UBIAD1, UCHL5, UFM1, UNC50, UQCR11, USE1, USP1, USP18, USP19,
VCL, VEZF1, VEZT, VOPP1, VPS4A, VPS52, VPS53, VPS54, WARS2, WASHC4, WASHC5, WBP4, WDR26, WDR48, WDR73, WWTR1, YEATS2, YTHDF2, ZBTB12, ZBTB7A, ZDHHC8, ZNF322, ZNF593, ZNHIT1, ZRANB2,
ZZZ3
